peptidyl-lysine modification
Mus musculus, miEAA, miRPathDB GO Biological process mature

microRNAs (4):
- mmu-miR-501-5p
- mmu-miR-3078-5p
- mmu-miR-2861
- mmu-miR-3086-3p
